combined oxidative phosphorylation defect type 17
Homo sapiens, GenCC gene-disease validity submissions

Identifier: MONDO:0014190

Genes (1):
- ELAC2 (elaC ribonuclease Z 2): strong (autosomal recessive, Labcorp Genetics (formerly Invitae)) PMID:1890496 PMID:5637003; supportive (autosomal recessive, Orphanet) PMID:23849775; definitive (autosomal recessive, G2P) PMID:23849775 PMID:27769300; strong (autosomal recessive, PanelApp Australia) PMID:23849775 PMID:31045291
